Organism: Danio rerio
Source: Alliance of Genome Resources disease annotations
Evidence codes: IEA electronic annotation

Associated genes (14):
- adamts13 (ADAM metallopeptidase with thrombospondin type 1 motif, 13): marker via orthology, IEA based on ADAMTS13 (Hsa)
- gstm.1 (glutathione S-transferase mu, tandem duplicate 1): implicated via orthology, IEA based on GSTM1 (Hsa)
- gstm.2 (glutathione S-transferase mu tandem duplicate 2): implicated via orthology, IEA based on GSTM1 (Hsa)
- hmox1a (heme oxygenase 1a): implicated via orthology, IEA based on Hmox1 (Rno)
- mhc1uba (major histocompatibility complex class I UBA): implicated via orthology, IEA based on HFE (Hsa)
- mhc1uma (major histocompatibility complex class I UMA): implicated via orthology, IEA based on HFE (Hsa)
- mhc1zba (major histocompatibility complex class I ZBA): implicated via orthology, IEA based on HFE (Hsa)
- mhc1zca (major histocompatibility complex class I ZCA): implicated via orthology, IEA based on HFE (Hsa)
- mhc1zda (major histocompatibility complex class I ZDA): implicated via orthology, IEA based on HFE (Hsa)
- mhc1zea (major histocompatibility complex class I ZEA): implicated via orthology, IEA based on HFE (Hsa)
- mhc1zfa (major histocompatibility complex class I ZFA): implicated via orthology, IEA based on HFE (Hsa)
- mhc1zja (major histocompatibility complex class I ZJA): implicated via orthology, IEA based on HFE (Hsa)
- mmp9 (matrix metallopeptidase 9): marker via orthology, IEA based on Mmp9 (Rno)
- mthfr (methylenetetrahydrofolate reductase (NAD(P)H)): implicated via orthology, IEA based on MTHFR (Hsa)

Further genes annotated to more specific terms (3):
sp100.1 sp100.3 sp100.4

Disease: hepatic veno-occlusive disease
A hepatic vascular disease that is characterized by obstruction of some of the small veins of the liver.
Identifier: DOID:0080177
Synonyms: hepatic veno-occlusive diseases; sinusoidal obstruction syndrome
Parent terms: is a hepatic vascular disease; is a Veno-Occlusive Disease
Child terms with annotated genes: hepatic venoocclusive disease with immunodeficiency (3)
